Disease: sitosterolemia
Species: Xenopus tropicalis
Database: Alliance of Genome Resources disease annotations
Description: An intestinal disease with autosomal recessive inheritance characterized by unrestricted intestinal absorption of both cholesterol and plant-derived cholesterol-like molecules resulting in xanthomas, arthralgia, premature atherosclerosis, and hemolytic anemia with stomatocytosis and macrothrombocytopenia.
Identifier: DOID:0090019
Synonyms: phytosterolemia; plant sterol storage disease; pseudohomozygous familial hypercholesterolemia; STSL
Parent terms: is a autosomal recessive disease; is a intestinal disease; is a Hypercholesterolemia
Child terms with annotated genes: sitosterolemia 2 (1); sitosterolemia 1 (1)
Evidence codes: IEA electronic annotation

Associated genes (2):
- abcg5 (ATP binding cassette subfamily G member 5): implicated via orthology, IEA based on Abcg5 (Rno); IEA based on ABCG5 (Hsa)
- abcg8 (ATP binding cassette subfamily G member 8): implicated via orthology, IEA based on ABCG8 (Hsa), Abcg8 (Mmu)
